Compound: alendronate
Species: Homo sapiens
Database: DSigDB
Evidence: approved drug, PubChem bioassay activity

Targets (1):
- FDPS (farnesyl diphosphate synthase): IC50 0.05 uM; IC50 0.26 uM; IC50 2.249 uM
